Organism: Mus musculus
Source: Alliance of Genome Resources curated wild-type expression
Aspect: anatomical structure

Genes expressed here (9):
- Bmper (BMP-binding endothelial regulator): (TS20, RNA in situ) PMID:20807528; (TS20, immunohistochemistry) PMID:20807528
- Cdh2 (cadherin 2): (TS23, RNA in situ) PMID:21267068
- Chrd (chordin): (TS20, immunohistochemistry) PMID:20807528
- Hoxa5 (homeobox A5): (TS20, RNA in situ) PMID:1976088; (TS20, RNA in situ) PMID:9603431
- Hoxc10 (homeobox C10): (TS20, RNA in situ) PMID:9242489
- Hoxc5 (homeobox C5): (TS20, RNA in situ) PMID:1976088
- Hoxc9 (homeobox C9): (TS20, RNA in situ) PMID:9242489
- Hoxd8 (homeobox D8): (TS20, RNA in situ) PMID:1982431
- Pax1 (paired box 1): (TS20, RNA in situ) PMID:8625838

Structure: L5 vertebral cartilage condensation
Identifier: EMAPA:19385
Parent terms: is a lumbar vertebral cartilage condensation
